ergocalciferol
Homo sapiens, DSigDB

Evidence: approved drug, PubChem bioassay activity

Targets (9):
- ABCB1 (ATP binding cassette subfamily B member 1)
- AR (androgen receptor): Potency 21.6852 uM; AR Potency (uM) 51.9519 uM; Potency 53.9844 uM
- CYP19A1 (cytochrome P450 family 19 subfamily A member 1): Potency 61.1306 uM
- ESR1 (estrogen receptor 1): Potency 16.7855 uM
- HSPB1 (heat shock protein family B (small) member 1): Ratio Potency (uM) 54.941 uM
- NFE2L2 (NFE2 like bZIP transcription factor 2): Potency 13.5603 uM; Ratio Potency (uM) 18.4332 uM; Ratio Potency (uM) 22.9752 uM; Potency 24.3365 uM
- NR3C1 (nuclear receptor subfamily 3 group C member 1)
- TDP1 (tyrosyl-DNA phosphodiesterase 1): Potency 16.3601 uM; Potency 26.6086 uM
- VDR (vitamin D receptor): Potency 3.8562 uM; Ratio Potency (uM) 4.32677 uM; Ratio Potency (uM) 10.2305 uM
